# ectopic Leydig cells

Organism: Mus musculus
Source: Mouse Genome Informatics, Mammalian Phenotype annotations of single-gene genotypes

abnormal position of the testosterone-secreting cells normally found adjacent to the seminiferous tubules, within the interstitium of the testis

Genes whose perturbation gives this phenotype (1):
- Nr0b1 (nuclear receptor subfamily 0, group B, member 1): Nr0b1<tm1.1Lja>/Y PMID:11564714

Identifier: MP:0006427
Synonyms: heterotopic Leydig cells
Parent terms: is a abnormal Leydig cell morphology
